Pancreas
Homo sapiens, miEAA, TransmiR Tissues precursor

microRNAs (686):
hsa-let-7a-2, hsa-let-7a-3, hsa-let-7b, hsa-let-7i, hsa-mir-100, hsa-mir-101-1, hsa-mir-10392, hsa-mir-10393, hsa-mir-10394, hsa-mir-10395, hsa-mir-10396a, hsa-mir-10398, hsa-mir-10400, hsa-mir-10522, hsa-mir-10525, hsa-mir-10526, hsa-mir-106b, hsa-mir-107, hsa-mir-10a, hsa-mir-11399, hsa-mir-11401, hsa-mir-1179, hsa-mir-1180, hsa-mir-1181, hsa-mir-1183,
hsa-mir-1184-1, hsa-mir-1199, hsa-mir-1200, hsa-mir-12114, hsa-mir-12115, hsa-mir-12122, hsa-mir-12124, hsa-mir-12136, hsa-mir-1224, hsa-mir-1225, hsa-mir-1226, hsa-mir-1227, hsa-mir-1228, hsa-mir-1229, hsa-mir-1233-2, hsa-mir-1234, hsa-mir-1236, hsa-mir-1237, hsa-mir-1238, hsa-mir-124-2, hsa-mir-124-3, hsa-mir-1243, hsa-mir-1244-1, hsa-mir-1248, hsa-mir-1249,
hsa-mir-1252, hsa-mir-1253, hsa-mir-1255a, hsa-mir-1255b-2, hsa-mir-125b-1, hsa-mir-1268b, hsa-mir-1271, hsa-mir-1273c, hsa-mir-1278, hsa-mir-128-1, hsa-mir-1284, hsa-mir-1285-1, hsa-mir-1286, hsa-mir-1287, hsa-mir-129-1, hsa-mir-129-2, hsa-mir-1290, hsa-mir-1292, hsa-mir-1293, hsa-mir-1294, hsa-mir-1296, hsa-mir-1301, hsa-mir-1302-10, hsa-mir-1302-2, hsa-mir-1302-3,
hsa-mir-1302-5, hsa-mir-1303, hsa-mir-1307, hsa-mir-132, hsa-mir-1322, hsa-mir-1343, hsa-mir-135b, hsa-mir-137, hsa-mir-139, hsa-mir-140, hsa-mir-144, hsa-mir-145, hsa-mir-1469, hsa-mir-146a, hsa-mir-146b, hsa-mir-147b, hsa-mir-148b, hsa-mir-150, hsa-mir-153-1, hsa-mir-153-2, hsa-mir-15b, hsa-mir-16-2, hsa-mir-17, hsa-mir-181c, hsa-mir-181d,
hsa-mir-184, hsa-mir-185, hsa-mir-186, hsa-mir-187, hsa-mir-188, hsa-mir-18a, hsa-mir-1908, hsa-mir-1909, hsa-mir-191, hsa-mir-1913, hsa-mir-1914, hsa-mir-1915, hsa-mir-192, hsa-mir-193a, hsa-mir-193b, hsa-mir-194-2, hsa-mir-195, hsa-mir-196a-1, hsa-mir-196b, hsa-mir-19a, hsa-mir-19b-1, hsa-mir-20a, hsa-mir-21, hsa-mir-2116, hsa-mir-212,
hsa-mir-218-1, hsa-mir-218-2, hsa-mir-22, hsa-mir-2278, hsa-mir-23b, hsa-mir-24-1, hsa-mir-2467, hsa-mir-25, hsa-mir-2681, hsa-mir-2682, hsa-mir-26a-1, hsa-mir-26b, hsa-mir-27b, hsa-mir-2861, hsa-mir-29b-2, hsa-mir-29c, hsa-mir-301a, hsa-mir-3064, hsa-mir-3085, hsa-mir-30a, hsa-mir-30c-1, hsa-mir-30e, hsa-mir-3115, hsa-mir-3116-2, hsa-mir-3120,
hsa-mir-3122, hsa-mir-3124, hsa-mir-3125, hsa-mir-3126, hsa-mir-3127, hsa-mir-3128, hsa-mir-3129, hsa-mir-3130-2, hsa-mir-3131, hsa-mir-3134, hsa-mir-3135a, hsa-mir-3137, hsa-mir-3140, hsa-mir-3142, hsa-mir-3146, hsa-mir-3150a, hsa-mir-3155a, hsa-mir-3155b, hsa-mir-3157, hsa-mir-3158-2, hsa-mir-3159, hsa-mir-3160-1, hsa-mir-3163, hsa-mir-3164, hsa-mir-3165,
hsa-mir-3167, hsa-mir-3170, hsa-mir-3174, hsa-mir-3175, hsa-mir-3177, hsa-mir-3179-1, hsa-mir-3179-2, hsa-mir-3179-3, hsa-mir-3179-4, hsa-mir-3180-5, hsa-mir-3183, hsa-mir-3184, hsa-mir-3185, hsa-mir-3188, hsa-mir-3189, hsa-mir-3190, hsa-mir-3191, hsa-mir-3193, hsa-mir-3194, hsa-mir-3196, hsa-mir-3197, hsa-mir-3202-1, hsa-mir-320b-2, hsa-mir-324, hsa-mir-326,
hsa-mir-330, hsa-mir-335, hsa-mir-339, hsa-mir-342, hsa-mir-346, hsa-mir-34a, hsa-mir-3529, hsa-mir-3609, hsa-mir-361, hsa-mir-3613, hsa-mir-3614, hsa-mir-3615, hsa-mir-3619, hsa-mir-362, hsa-mir-3620, hsa-mir-3646, hsa-mir-3648-2, hsa-mir-3649, hsa-mir-3651, hsa-mir-3652, hsa-mir-365a, hsa-mir-3662, hsa-mir-3663, hsa-mir-3666, hsa-mir-3671,
hsa-mir-3675, hsa-mir-3677, hsa-mir-3678, hsa-mir-3680-2, hsa-mir-3684, hsa-mir-3686, hsa-mir-3691, hsa-mir-3714, hsa-mir-374a, hsa-mir-375, hsa-mir-378h, hsa-mir-378i, hsa-mir-3912, hsa-mir-3913-1, hsa-mir-3913-2, hsa-mir-3919, hsa-mir-3922, hsa-mir-3925, hsa-mir-3929, hsa-mir-3935, hsa-mir-3939, hsa-mir-3940, hsa-mir-3943, hsa-mir-3960, hsa-mir-3972,
hsa-mir-422a, hsa-mir-423, hsa-mir-424, hsa-mir-425, hsa-mir-4251, hsa-mir-4254, hsa-mir-4256, hsa-mir-4258, hsa-mir-4260, hsa-mir-4263, hsa-mir-4267, hsa-mir-4274, hsa-mir-4285, hsa-mir-4287, hsa-mir-4296, hsa-mir-4301, hsa-mir-4320, hsa-mir-4323, hsa-mir-4324, hsa-mir-4326, hsa-mir-4418, hsa-mir-4421, hsa-mir-4424, hsa-mir-4428, hsa-mir-4434,
hsa-mir-4438, hsa-mir-4440, hsa-mir-4441, hsa-mir-4443, hsa-mir-4444-1, hsa-mir-4447, hsa-mir-4448, hsa-mir-4450, hsa-mir-4451, hsa-mir-4453, hsa-mir-4458, hsa-mir-4466, hsa-mir-4470, hsa-mir-4473, hsa-mir-4474, hsa-mir-4478, hsa-mir-4481, hsa-mir-4485, hsa-mir-4488, hsa-mir-4492, hsa-mir-449a, hsa-mir-449b, hsa-mir-449c, hsa-mir-4500, hsa-mir-4504,
hsa-mir-4505, hsa-mir-4508, hsa-mir-4511, hsa-mir-4512, hsa-mir-4519, hsa-mir-451a, hsa-mir-4521, hsa-mir-4523, hsa-mir-4525, hsa-mir-4526, hsa-mir-4528, hsa-mir-4530, hsa-mir-4531, hsa-mir-4535, hsa-mir-454, hsa-mir-455, hsa-mir-4637, hsa-mir-4638, hsa-mir-4639, hsa-mir-4640, hsa-mir-4642, hsa-mir-4645, hsa-mir-4647, hsa-mir-4648, hsa-mir-4651,
hsa-mir-4652, hsa-mir-4654, hsa-mir-4655, hsa-mir-4656, hsa-mir-4659a, hsa-mir-4663, hsa-mir-4664, hsa-mir-4667, hsa-mir-4668, hsa-mir-4669, hsa-mir-4671, hsa-mir-4672, hsa-mir-4677, hsa-mir-4680, hsa-mir-4681, hsa-mir-4683, hsa-mir-4684, hsa-mir-4685, hsa-mir-4687, hsa-mir-4688, hsa-mir-4691, hsa-mir-4695, hsa-mir-4698, hsa-mir-4705, hsa-mir-4706,
hsa-mir-4714, hsa-mir-4716, hsa-mir-4720, hsa-mir-4721, hsa-mir-4722, hsa-mir-4724, hsa-mir-4726, hsa-mir-4728, hsa-mir-4729, hsa-mir-4730, hsa-mir-4731, hsa-mir-4732, hsa-mir-4734, hsa-mir-4739, hsa-mir-4740, hsa-mir-4741, hsa-mir-4743, hsa-mir-4748, hsa-mir-4750, hsa-mir-4754, hsa-mir-4756, hsa-mir-4761, hsa-mir-4763, hsa-mir-4764, hsa-mir-4765,
hsa-mir-4771-1, hsa-mir-4771-2, hsa-mir-4779, hsa-mir-4781, hsa-mir-4784, hsa-mir-4794, hsa-mir-4796, hsa-mir-4798, hsa-mir-4802, hsa-mir-483, hsa-mir-484, hsa-mir-486-1, hsa-mir-497, hsa-mir-499a, hsa-mir-5001, hsa-mir-5004, hsa-mir-5006, hsa-mir-5009, hsa-mir-500a, hsa-mir-500b, hsa-mir-501, hsa-mir-502, hsa-mir-503, hsa-mir-5047, hsa-mir-5087,
hsa-mir-5088, hsa-mir-5091, hsa-mir-5094, hsa-mir-5187, hsa-mir-5188, hsa-mir-5190, hsa-mir-5191, hsa-mir-521-1, hsa-mir-522, hsa-mir-532, hsa-mir-545, hsa-mir-548aa-2, hsa-mir-548ac, hsa-mir-548ah, hsa-mir-548al, hsa-mir-548aq, hsa-mir-548ay, hsa-mir-548b, hsa-mir-548d-1, hsa-mir-548d-2, hsa-mir-548f-1, hsa-mir-548n, hsa-mir-548o-2, hsa-mir-548s, hsa-mir-548u,
hsa-mir-548v, hsa-mir-550a-1, hsa-mir-550a-3, hsa-mir-551a, hsa-mir-551b, hsa-mir-556, hsa-mir-5571, hsa-mir-558, hsa-mir-5581, hsa-mir-5582, hsa-mir-5587, hsa-mir-5588, hsa-mir-561, hsa-mir-567, hsa-mir-568, hsa-mir-5682, hsa-mir-5689, hsa-mir-569, hsa-mir-5690, hsa-mir-5692b, hsa-mir-5697, hsa-mir-5703, hsa-mir-5704, hsa-mir-5705, hsa-mir-5706,
hsa-mir-5707, hsa-mir-5708, hsa-mir-576, hsa-mir-578, hsa-mir-5787, hsa-mir-581, hsa-mir-582, hsa-mir-583, hsa-mir-584, hsa-mir-585, hsa-mir-586, hsa-mir-589, hsa-mir-591, hsa-mir-592, hsa-mir-593, hsa-mir-595, hsa-mir-600, hsa-mir-601, hsa-mir-604, hsa-mir-605, hsa-mir-606, hsa-mir-6068, hsa-mir-607, hsa-mir-6070, hsa-mir-6077,
hsa-mir-608, hsa-mir-6080, hsa-mir-6081, hsa-mir-6084, hsa-mir-609, hsa-mir-611, hsa-mir-612, hsa-mir-6124, hsa-mir-6125, hsa-mir-6129, hsa-mir-614, hsa-mir-615, hsa-mir-616, hsa-mir-617, hsa-mir-620, hsa-mir-621, hsa-mir-623, hsa-mir-625, hsa-mir-628, hsa-mir-629, hsa-mir-635, hsa-mir-636, hsa-mir-637, hsa-mir-638, hsa-mir-639,
hsa-mir-641, hsa-mir-642b, hsa-mir-643, hsa-mir-646, hsa-mir-647, hsa-mir-648, hsa-mir-6499, hsa-mir-6500, hsa-mir-6501, hsa-mir-6506, hsa-mir-6508, hsa-mir-6510, hsa-mir-6511a-2, hsa-mir-6511a-3, hsa-mir-6511b-1, hsa-mir-6513, hsa-mir-6514, hsa-mir-6516, hsa-mir-6529, hsa-mir-660, hsa-mir-661, hsa-mir-663a, hsa-mir-6716, hsa-mir-6719, hsa-mir-6721,
hsa-mir-6726, hsa-mir-6730, hsa-mir-6731, hsa-mir-6733, hsa-mir-6734, hsa-mir-6735, hsa-mir-6739, hsa-mir-6740, hsa-mir-6741, hsa-mir-6743, hsa-mir-6748, hsa-mir-6749, hsa-mir-675, hsa-mir-6750, hsa-mir-6751, hsa-mir-6756, hsa-mir-6757, hsa-mir-6759, hsa-mir-6766, hsa-mir-6769a, hsa-mir-6770-2, hsa-mir-6772, hsa-mir-6773, hsa-mir-6774, hsa-mir-6775,
hsa-mir-6779, hsa-mir-6780a, hsa-mir-6780b, hsa-mir-6781, hsa-mir-6782, hsa-mir-6783, hsa-mir-6784, hsa-mir-6787, hsa-mir-6789, hsa-mir-6791, hsa-mir-6793, hsa-mir-6794, hsa-mir-6795, hsa-mir-6797, hsa-mir-6798, hsa-mir-6800, hsa-mir-6801, hsa-mir-6802, hsa-mir-6803, hsa-mir-6804, hsa-mir-6805, hsa-mir-6806, hsa-mir-6808, hsa-mir-6809, hsa-mir-6812,
hsa-mir-6813, hsa-mir-6814, hsa-mir-6815, hsa-mir-6817, hsa-mir-6818, hsa-mir-6819, hsa-mir-6820, hsa-mir-6823, hsa-mir-6824, hsa-mir-6825, hsa-mir-6826, hsa-mir-6827, hsa-mir-6828, hsa-mir-6829, hsa-mir-6833, hsa-mir-6835, hsa-mir-6837, hsa-mir-6838, hsa-mir-6839, hsa-mir-6842, hsa-mir-6843, hsa-mir-6844, hsa-mir-6845, hsa-mir-6848, hsa-mir-6849,
hsa-mir-6851, hsa-mir-6852, hsa-mir-6853, hsa-mir-6859-1, hsa-mir-6859-3, hsa-mir-6862-1, hsa-mir-6862-2, hsa-mir-6864, hsa-mir-6865, hsa-mir-6866, hsa-mir-6867, hsa-mir-6870, hsa-mir-6871, hsa-mir-6872, hsa-mir-6874, hsa-mir-6876, hsa-mir-6877, hsa-mir-6878, hsa-mir-6879, hsa-mir-6882, hsa-mir-6884, hsa-mir-6887, hsa-mir-6888, hsa-mir-6889, hsa-mir-6892,
hsa-mir-6893, hsa-mir-7-1, hsa-mir-7-3, hsa-mir-7109, hsa-mir-711, hsa-mir-7111, hsa-mir-7112, hsa-mir-7113, hsa-mir-7114, hsa-mir-7151, hsa-mir-7152, hsa-mir-7153, hsa-mir-7155, hsa-mir-7161, hsa-mir-759, hsa-mir-760, hsa-mir-762, hsa-mir-769, hsa-mir-770, hsa-mir-7843, hsa-mir-7847, hsa-mir-7851, hsa-mir-7855, hsa-mir-7856, hsa-mir-7974,
hsa-mir-7976, hsa-mir-7978, hsa-mir-8055, hsa-mir-8059, hsa-mir-8063, hsa-mir-8067, hsa-mir-8070, hsa-mir-8072, hsa-mir-8075, hsa-mir-8077, hsa-mir-8082, hsa-mir-8086, hsa-mir-8485, hsa-mir-873, hsa-mir-876, hsa-mir-877, hsa-mir-9-2, hsa-mir-9-3, hsa-mir-921, hsa-mir-922, hsa-mir-92a-1, hsa-mir-92b, hsa-mir-93, hsa-mir-933, hsa-mir-935,
hsa-mir-937, hsa-mir-938, hsa-mir-939, hsa-mir-940, hsa-mir-942, hsa-mir-943, hsa-mir-95, hsa-mir-9851, hsa-mir-9898, hsa-mir-9900, hsa-mir-9986
